Organism: Mus musculus
Source: miEAA, miRWalk GO mature

microRNAs (20):
- mmu-let-7b-5p
- mmu-miR-122-5p
- mmu-miR-125b-5p
- mmu-miR-133a-3p
- mmu-miR-15a-5p
- mmu-miR-1a-3p
- mmu-miR-223-3p
- mmu-miR-24-3p
- mmu-miR-297a-5p
- mmu-miR-30e-5p
- mmu-miR-324-3p
- mmu-miR-324-5p
- mmu-miR-326-3p
- mmu-miR-34b-5p
- mmu-miR-362-5p
- mmu-miR-425-5p
- mmu-miR-466h-5p
- mmu-miR-758-3p
- mmu-miR-7b-5p
- mmu-miR-9-5p

microRNA set: GO0031017 exocrine pancreas development
